G protein-coupled opioid receptor activity
Xenopus tropicalis, Gene Ontology annotations

Combining with an opioid (any narcotic derived from or resembling opium), and transmitting the signal across the membrane by activating an associated G-protein.

Identifier: GO:0004985
Parent terms: is a G protein-coupled receptor activity
Child terms with annotated genes: nociceptin receptor activity (1); beta-endorphin receptor activity (1); G protein-coupled enkephalin receptor activity (1); morphine receptor activity (1); dynorphin receptor activity (1)
Aspect: molecular function
Evidence codes: IEA electronic annotation

Genes annotated directly: enables, IEA (6):
npbwr1, npbwr2, oprd1, oprk1, oprl1, oprm1
